Organism: Saccharomyces cerevisiae S288C
Source: Saccharomyces Genome Database phenotype annotations

Genes whose perturbation gives this phenotype (1):
- PBS2 (mitogen-activated protein kinase kinase PBS2): overexpression, classical genetics PMID:3039511

Phenotype: resistance to chemicals: increased (polymyxin B1)
Parent terms: is a resistance to chemicals: increased
